Organism: Mus musculus
Source: miEAA, miRPathDB GO Biological process mature

microRNAs (3):
mmu-miR-1897-5p, mmu-miR-211-5p, mmu-miR-378b

microRNA set: endosome fission
